# WAY-646055

Organism: Homo sapiens
Source: Probes & Drugs

Targets (4):
- ALDH1A1 (aldehyde dehydrogenase 1 family member A1): biochemical pActivity 4.75
- KDM4E (lysine demethylase 4E): biochemical pActivity 5.0
- LMNA (lamin A/C): biochemical pActivity 4.75
- POLB (DNA polymerase beta): biochemical pActivity 4.35
